Transcription factor: ZNF560 (zinc finger protein 560)
Species: Homo sapiens
Database: ChEA3 tissue library, innate immunity
Content: genes co-expressed with the factor in samples of this tissue

Co-expressed genes (300):
RP11-301G19.2, AC011431.1, RP11-373N22.4, BNIP3P8, RP11-325L12.5, RP11-288C17.1, KATNBL1P3, RP4-809F18.1, ALB, SSX2, FCF1P1, RP11-277I20.2, PRSS29P, RP11-91P24.3, RP11-144C15.1, HNRNPCP7, RP11-343C2.7, AK4P2, RP11-100G15.12, OR7A19P, PTTG1P1, AC013399.3, RP11-117N2.2, RP11-257K9.8, SRSF9P1,
CHST4, HMGN1P35, RP3-465N24.5, FNDC9, AC130709.1, CYP4A22, RP11-277I20.3, RP4-631H13.6, EEF1DP4, NPM1P11, PHB1P3, OR7E59P, RAD17P2, RP11-74C1.2, DDX18P1, RAB40A, AFP, ABCA11P, OPN1SW, AC016549.1, STMN1P1, NOXRED1, LYPD8, RPL12P44, AC233755.1,
PLEKHB1, SERBP1P3, ZNF239, PCDHGA3, ETF1P2, ARMC10P1, RPS15AP1, TEX13C, SEMA4F, MYLK4, BMP3, CCDC196, RP11-451F14.1, AC079199.2, SCB-64M4.1, CHCHD3P3, RP11-760D2.13, FUT5, APOC4, DNAI7, RP4-682C21.2, RP11-29O13.1, ALOX12P1, SSX2B, CSRP3,
OLFML1, BRD3, RABIF, SHLD2P3, CALM2P2, ZNF672, ANKRD23, RP11-835E18.4, MLIP, SAMD15, SMYD4, RP11-823P9.3, PHB1P9, ATF7, CSTL1, OR8S1, RP1-308E4.1, CTD-2299E8.1, PRLHR, RP11-383G6.4, TSGA13, SLC22A10, ABCA10, FAM78B, GOLGA6L1,
KLF17, RP11-208P4.1, RPSAP74, LRP2BP, RPS4XP2, PCDHAC2, CLUHP3, ADAMTS5, ACAP1, GPR26, RP1-228H13.1, CTC1, NIFKP4, INKA1, GDF5-AS1, SLC25A35, AC068044.1, ACTG1P20, SAXO6, GCFC2, MYL12BP1, LCA5L, TBCC, GSTM2, CIBAR2,
RP11-295H24.3, CD27, SEC22A, BCAN, PRAP1, ZNF660, SNCB, SMPD4, PCDHGB8P, RPL7AP26, RP11-820K3.2, CTD-2301A4.3, HSP90AB7P, SUN3, INTS14, IKZF3, AC002985.3, RTN4IP1, RNASE10, GALNT4, THAP6, RP11-777J24.1, RP11-462B18.1, CASQ2, FAM9B,
UPK1B, FCRL1, TACR2, ZNF692, CBX3P2, TSSK2, ZNF248, AGL, NVL, MAB21L4, LYRM9, SEPTIN7P7, ADGRG5, PON1, IMMP1L, IRAG2, SIMC1, KCNC2, TSPYL3, AC010468.1, MTCO3P21, CTD-2349B8.1, GYPA, CTB-50L17.14, HOGA1,
DMKN, RP11-128B16.5, FBXO2, ZBED6, EFHD1, OSGEPL1, NPIPB8, UCK1, ZNF699, FKBP9P1, IQCF1, ACP7, TBX6, KRIT1, RP11-134E15.2, AL353662.1, CYP1A1, CYP4B1, AC009245.3, RP4-701O16.5, MIOX, ABCC4, SMIM22, BEST4, P4HTM,
VWA5B1, VPS52, FAM30C, MIDEAS, RP11-163E9.1, SLC22A11, NPIPB6, CFHR1, GAS1, RPUSD4, C1QTNF9, CCDC83, LINC03042, SLC22A5, RFX5, CYP3A43, CEP57L1, LURAP1, AP005901.1, USP9YP4, KLK11, NMUR1, DEPDC5, RP11-526D8.11, RP11-305M3.2,
IL5RA, LRRC10, ZNF135, SESN1, PMCHL1, PRIM1, KASH5, DDX43, RP11-111F5.5, ZC3H12B, RP11-701H24.9, TSR2, ARL17B, ZNF90P3, NME8, WDR35, CMKLR2, SLC25A41, XXBAC-BPG181B23.6, BCAS1, ACADL, MDM4, ZFTRAF1, CABP4, RP11-9J18.1,
ACTG1P9, NOSTRIN, RP11-444E17.6, RBM48, ANKAR, NT5C3AP1, SLC25A20, ZBP1, COBLL1, KLC2, RPS12P20, CCDC62, APOB, STX7, CARINH, STAG3L1, AGAP12P, ETFRF1, ANKRD36BP1, RWDD4, SPSB4, ENDOD1, SPATA1, NUP133, TRIM69,
SCNN1G, AC002429.5, MRPL30, NLRP8, EPC1, EXOC6, PANK4, MTA3, RPL30P11, ZNF280C, GOLGA2P11, RHOT2, RP11-52B19.10, ZNF658, RESF1, BSCL2, SYCP1, ASB16, ETNPPL, FBXO17, PPIAP21, USP6, AIF1L, ANGPT4, CTA-313A17.2
